JURL-MK1
Homo sapiens, Harmonizome dataset COSMIC Cell Line Gene CNV Profiles

cell line derived from haematopoietic and lymphoid tissue (Cancer Cell Line Encyclopedia)

Set type: cell line
Association: gene-cell line associations by copy number variation of gene across cell lines
Measurement: copy number variation by microarray

High copy number (35):
- MIR4663 (microRNA 4663)
- C8orf76 (chromosome 8 open reading frame 76)
- RNF139 (ring finger protein 139)
- KLHL38 (kelch like family member 38)
- FBXO32 (F-box protein 32)
- NTAQ1 (N-terminal glutamine amidase 1)
- ATAD2 (ATPase family AAA domain containing 2)
- ZHX1 (zinc fingers and homeoboxes 1)
- TYW2 (tRNA wybutosine-synthesizing protein 2)
- ANXA13 (annexin A13)
- TATDN1 (TatD DNase domain containing 1)
- TMEM65 (transmembrane protein 65)
- NDUFB9 (NADH:ubiquinone oxidoreductase subunit B9)
- MTSS1 (MTSS I-BAR domain containing 1)
- FER1L6-AS1 (FER1L6 antisense RNA 1)
- FAM91A1 (family with sequence similarity 91 member A1)
- ZNF572 (zinc finger protein 572)
- FER1L6 (fer-1 like family member 6)
- SQLE (squalene epoxidase)
- WASHC5 (WASH complex subunit 5)
- NSMCE2 (NSE2 SUMO ligase component of SMC5/6 complex)
- TRIB1 (tribbles pseudokinase 1)
- CCDC26 (CCDC26 long non-coding RNA)
- LINC00861 (long independently transcribed non-coding RNA 861)
- LRATD2 (LRAT domain containing 2)
- PCAT1 (prostate cancer associated transcript 1)
- MIR1206 (microRNA 1206)
- MIR1207 (microRNA 1207)
- MIR1205 (microRNA 1205)
- MIR1208 (microRNA 1208)
- LINC02912 (long independently transcribed non-coding RNA 2912)
- CCAT1 (colon cancer associated transcript 1)
- POU5F1B (POU class 5 homeobox 1B)
- MIR1204 (microRNA 1204)
- PVT1 (Pvt1 oncogene)

Low copy number (2):
- IZUMO3 (IZUMO family member 3)
- ELAVL2 (ELAV like RNA binding protein 2)
